# brain-derived neurotrophic factor binding

Organism: Homo sapiens
Source: miEAA, miRPathDB GO Molecular function mature

microRNAs (1):
- hsa-miR-204-5p
